ear development
Danio rerio, FishEnrichr library Phenotype GeneRIF Predicted zscore

Set type: genes predicted for the term from their co-expression with genes already linked to it

Genes (93):
- sae1 (SUMO1 activating enzyme subunit 1)
- tdgf1 (teratocarcinoma-derived growth factor 1)
- sox11a (SRY-box transcription factor 11a)
- tbx16 (T-box transcription factor 16)
- col4a6 (collagen, type IV, alpha 6)
- notch3 (notch receptor 3)
- nog1 (noggin 1)
- fgfr1a (fibroblast growth factor receptor 1a)
- fgfr2 (fibroblast growth factor receptor 2)
- vrtn (vertebrae development associated)
- slc43a1a (solute carrier family 43 member 1a)
- sox11b (SRY-box transcription factor 11b)
- ccnd1 (cyclin D1)
- gpc4 (glypican 4)
- lfng (LFNG O-fucosylpeptide 3-beta-N-acetylglucosaminyltransferase)
- dla (deltaA)
- dvl2 (dishevelled segment polarity protein 2)
- brd2a (bromodomain containing 2a)
- vgll4l (vestigial like 4 like)
- gli2a (GLI family zinc finger 2a)
- vangl2 (VANGL planar cell polarity protein 2)
- pcdh18b (protocadherin 18b)
- elavl1a (ELAV like RNA binding protein 1a)
- foxi1 (forkhead box i1)
- col18a1a (collagen type XVIII alpha 1 chain a)
- stm (starmaker)
- snai1a (snail family zinc finger 1a)
- wnt5b (wingless-type MMTV integration site family, member 5b)
- etv4 (ETS variant transcription factor 4)
- dld (deltaD)
- boc (BOC cell adhesion associated, oncogene regulated)
- wnt11 (wingless-type MMTV integration site family, member 11)
- nipblb (NIPBL cohesin loading factor b)
- fbln1 (fibulin 1)
- nanog (nanog homeobox)
- tp53 (tumor protein p53)
- vox (ventral homeobox)
- amotl2a (angiomotin like 2a)
- fgf3 (fibroblast growth factor 3)
- cxcr4a (C-X-C motif chemokine receptor 4a)
- hoxd4a (homeobox D4a)
- akap12b (A-kinase anchoring protein 12b)
- rac1a (Rac family small GTPase 1a)
- ctcf (CCCTC-binding factor (zinc finger protein))
- sox5 (SRY-box transcription factor 5)
- smarca4a (SWI/SNF related BAF chromatin remodeling complex subunit ATPase 4a)
- asb11 (ankyrin repeat and SOCS box containing 11)
- fras1 (Fraser extracellular matrix complex subunit 1)
- mmp11a (matrix metallopeptidase 11a)
- ptch2 (patched 2)
- col4a5 (collagen type IV alpha 5 chain)
- snu13b (SNU13 homolog, small nuclear ribonucleoprotein b (U4/U6.U5))
- ssrp1a (structure specific recognition protein 1a)
- snw1 (SNW domain containing 1)
- id1 (inhibitor of DNA binding 1, HLH protein)
- bms1 (BMS1 ribosome biogenesis factor)
- pnn (pinin, desmosome associated protein)
- fzd7a (frizzled class receptor 7a)
- apela (apelin receptor early endogenous ligand)
- igf2bp1 (insulin like growth factor 2 mRNA binding protein 1)
- smo (smoothened, frizzled class receptor)
- sfrp1a (secreted frizzled-related protein 1a)
- and2 (actinodin2)
- ddx39ab (DExD-box helicase 39Ab)
- gsc (goosecoid)
- tfap2a (transcription factor AP-2 alpha)
- etv5b (ETS variant transcription factor 5b)
- and1 (actinodin1)
- rbmx (RNA binding motif protein X-linked)
- dkc1 (dyskerin pseudouridine synthase 1)
- bmp7a (bone morphogenetic protein 7a)
- pou5f3 (POU domain, class 5, transcription factor 3)
- cdkn1ca (cyclin dependent kinase inhibitor 1Ca)
- prim1 (DNA primase subunit 1)
- ezh2 (enhancer of zeste 2 polycomb repressive complex 2 subunit)
- dbx1b (developing brain homeobox 1b)
- adgrg6 (adhesion G protein-coupled receptor G6)
- her8a (hairy-related 8a)
- mych (myelocytomatosis oncogene homolog)
- hmcn2 (hemicentin 2)
- ajuba (ajuba LIM protein)
- hes1 (hes family bHLH transcription factor 1)
- cdon (cell adhesion associated, oncogene regulated)
- fzd7b (frizzled class receptor 7b)
- yap1 (Yes1 associated transcriptional regulator)
- neurog1 (neurogenin 1)
- olig4 (oligodendrocyte transcription factor 4)
- hdac1 (histone deacetylase 1)
- fbl (fibrillarin rRNA 2'-O-methyltransferase)
- col1a1a (collagen, type I, alpha 1a)
- vap (vascular associated protein)
- tfap2c (transcription factor AP-2 gamma (activating enhancer binding protein 2 gamma))
- sox21a (SRY-box transcription factor 21a)
